Hypertriglyceridemia
Homo sapiens, Harmonizome dataset CTD Gene-Disease Associations

A condition of elevated levels of TRIGLYCERIDES in the blood. (Experimental Factor Ontology, EFO_0004211)

Link: http://ctdbase.org/detail.go?type=disease&acc=MESH:D015228
Set type: disease
Association: gene-disease associations by manual literature curation
Measurement: association by literature curation

Genes (1660):
PLTP, APOB, CETP, LPL, APOA5, CRP, BCHE, INS, GCKR, PPARA, IFNA2, LMF1, CAT, TNF, PPARG, NOS3, FASN, CCL2, SREBF1, CASP3, NOS2, IL6, APOA1, RELA, BCL2,
PTGS2, IL1B, ABCA1, TGFB1, ADIPOQ, VCAM1, APOE, AKT1, HMGCR, EDN1, VEGFA, CYBA, CDKN1A, LEP, ABCB11, SCD, SOD2, HMOX1, ACACA, BAX, IFNG, ACOX1, SERPINE1, NR1I3, AGT,
CD36, SOD1, MMP9, ALB, NCF1, ICAM1, LDLR, FN1, NFKB1, TP53, FAS, CYP3A4, IRS1, PDK4, JUN, IGF1, FASLG, CCND1, CYP1A2, CPT1A, MMP2, SCARB1, CASP8, COL1A1, MAPK3,
CYP2E1, PPARGC1A, NR1H3, BCL2L1, GSR, CYP7A1, ABCB1, SLC2A4, APOC3, NFE2L2, SPP1, TIMP1, EIF4EBP1, APP, PPARD, CAV1, NR1I2, MAPK1, CASP9, RAC1, ACADM, RB1, GSK3B, NPPA, PCNA,
CXCL8, BIRC5, MYC, CYP1A1, MTOR, PCK1, CDKN1B, NFKBIA, SMAD3, FOS, CD14, ABCC2, NOX4, ACTA2, CYBB, FABP4, UCP2, CTNNB1, HIF1A, ABCB4, CEBPB, STAT3, IL2, MAPK8, SIRT1,
GPX1, TNFSF10, MPO, IGFBP1, DDIT3, GPAM, RHOA, EGFR, NPPB, IL4, VIM, ACHE, IL10, NQO1, TFRC, CEBPA, FDFT1, ODC1, VCAN, HMGCS1, CD44, THBS1, FOXO1, MMP3, CPT2,
LIPC, FABP1, IL12B, FADS1, NR3C1, INSIG1, HSPA5, HSPD1, RXRA, ABCG2, NR1H4, SOCS3, SLC2A2, CCL5, NCF2, ACACB, SREBF2, CYCS, LCN2, CALR, TGFBR2, CCN2, CCL3, C3, PARP1,
ACLY, EGR1, TIMP3, PLAT, PON1, BAD, FADS2, LCAT, SMAD2, ELOVL6, AGER, PEX11A, ESR1, CASP1, ANGPTL4, CYP2C9, INSR, CREB1, MMP7, ETFDH, ME1, HSPB1, CYP2B6, ACADVL, IRS2,
CXCL1, TTR, PKLR, HADH, GSTP1, CYP17A1, IL12A, MAP2K1, MKI67, EGF, CTSB, GSTM3, GPD2, ATF4, FABP3, JUNB, DGAT1, MGLL, TOP2A, G6PD, TNFSF11, ABCC3, GLUL, CASP6, NR1H2,
S100A8, STAT1, RPS6KB1, SQSTM1, EHHADH, AHR, SLC27A2, CD40LG, MCL1, GCG, UGT1A1, PRKCD, CYP4A11, G0S2, XIAP, RETN, ALDH1A1, F2, DNMT1, KRT8, FAM107A, CYP3A5, COL3A1, RHOB, GPX3,
POR, CXCL10, NFKBIB, PRKCA, CTSL, IGFBP4, CYP8B1, ACAA2, CPT1B, FOXO3, ABCG1, FABP2, F3, MTTP, IRF1, XBP1, CCND2, SLC2A1, CCL7, ECH1, CDC42, UCP3, LIPE, ACTB, PIK3R1,
RPS6, HBEGF, CDK2, TF, TLR4, PNPLA2, DDIT4, BNIP3, MAPK14, TIMP2, CD40, XDH, ADIPOR2, GPD1, ANXA3, CYP26A1, HSP90AA1, CCNB1, CXCL12, BDNF, FGF21, ECI1, RARA, IGFBP2, OLR1,
MYH6, HDAC1, HNF4A, CKB, CDK1, REN, ID1, ACSL1, LBP, AR, COL12A1, CDK4, TXNIP, RAF1, CDH1, DHCR7, IGFBP3, CCND3, ACP5, KDR, LHB, NPY, NPHS1, DGAT2, TNFRSF1A,
VDR, ALPL, IL1A, ALAS1, MAPK9, SELE, HMGCS2, AQP3, CCNA2, SGK1, UCP1, MMP13, ALAD, MME, ACSL5, MMP1, AVP, GADD45A, TMEM97, CAV3, TRIB3, BTG2, IL18, RARB, H2AX,
G6PC1, LDHB, GATA3, ID2, EDNRA, ATF3, GPT, TGFBR1, SERPINA3, ABCD3, ANGPT1, GJA1, AGTR1, PDGFRB, CKS1B, ERN1, CEBPD, HSPA9, ACE, ATP2A2, HRAS, CTSD, LDHA, RUNX2, FOSL1,
TNFRSF11B, ABCC1, ABCG5, EPHX2, LIFR, GSTM1, SLC22A5, STAR, DUSP1, PLAU, CHUK, AGTR2, FCGR2A, DUSP6, PLIN4, TYMS, TGM2, IFIT3, NOS1, FGB, ST3GAL5, WNT5A, GH1, TXN, LIF,
NCOA1, HMGB2, BHLHE40, IL2RA, ALDOA, CYP4B1, SDC1, MGP, PDX1, CITED2, CYP1B1, NAMPT, RBL2, PPP1R15A, UGT2B17, DHRS3, ACOT1, BMP7, HSP90B1, GSTA2, NDRG1, FSHB, INHBA, FMO1, LITAF,
FOXQ1, SNCA, SLC16A1, EPOR, FBXO32, FKBP5, CXCR4, ENO1, OAT, CSRP3, BMP2, CSF2, ALPI, SULT2A1, CYP2C8, PLA2G2A, SQLE, SP1, CYP2C19, CTSH, ADRB3, CAPN2, GADD45G, NR0B2, UGT1A6,
SPARC, S100A9, CLU, GPNMB, CDC25A, GAS6, CREBBP, FGF2, PPP1R2, SELP, IGF1R, PCSK9, ACO1, COL4A1, IL1R2, CLDN1, HSD11B1, NCOA2, GRN, SERPINH1, ARG1, S1PR3, COL1A2, AIFM1, FMO5,
CD38, FLOT1, CP, SLC7A5, PRKCB, DPP4, ADAM17, ACADL, MDM2, SLC39A8, GCLC, ATP1B1, EPO, CYP19A1, SLC25A20, VLDLR, MAP2K3, SERPINE2, JAK2, TGFA, NR4A1, MUC1, SLCO4C1, CYP27A1, BCL2L11,
MAP2K2, BIRC2, KEAP1, PSMB5, COL6A3, ADRB2, CCNE1, CSF1R, CFLAR, PIK3C2G, CASP7, ITGAL, DBP, IGF2, CCNB2, SELENOP, APOA4, PYGL, ANPEP, HSDL2, EGR3, LAMC2, LPIN1, SRC, IL1RN,
MSMO1, POU5F1, AKAP12, DSC2, MCM7, EIF2S1, EIF2AK3, SLC22A1, AQP7, HSD17B12, E2F8, CCL11, HSPE1, KLF2, RBP4, PLA1A, NUPR1, IKBKB, FBN1, RXRB, PON2, FKBP4, GBP2, WAS, ITGB2,
F2R, PRLR, BGLAP, AGR2, CDK5, SULT1A1, PTEN, IL5, FLT1, E2F1, APLN, CTSS, NFKB2, NEDD9, ADIPOR1, LEPR, SOD3, SMOC1, PFKL, SLCO2A1, WSB1, PFKFB3, PECAM1, LY6E, KLF6,
IGFBP5, TJP1, NPHS2, SPHK1, STC2, ADAMTS1, SOX9, POMC, USP18, SLC34A2, PNRC1, CROT, IVNS1ABP, TUBB2B, LMTK1, TAT, C1S, OLFML3, SORT1, CD68, ATF6, EP300, CASP2, CKS2, SOCS2,
ALDH2, SLC22A2, HSPH1, UGT1A7, MYLK, LACTB2, LY6D, PSMA1, NR2F1, EEF1A1, KLF10, CPS1, RAD51, RPA3, BCAT2, ABCC4, ROCK1, HADHB, CX3CL1, CDKN2C, HSD11B2, BBC3, HSD17B4, JAK1, MAP3K5,
ACMSD, ID3, PLD1, KNG1, MT1A, ANXA5, BID, FTH1, CCNG1, SERPINB2, COMT, BIRC3, TNC, UNG, ASNS, APOA2, KLF9, GHR, THRSP, TGFB3, GCK, MLXIPL, CCN1, ENC1, TFPI,
B4GALT1, OAS1, IL24, ALDH3A2, MYBL2, CRAT, UGT1A9, AFP, EPHX1, BECN1, KLF4, ACOT2, NGF, EDNRB, TGFB2, SLCO2B1, CEACAM1, HSPA8, MAOA, B2M, ITPR1, SHISA5, NRP1, LGALS1, MCM2,
ITGAV, CIRBP, FDPS, MCM6, CYP11A1, PLOD3, ADCY7, WNT4, THRA, AQP4, AURKA, SLCO1B1, HSP90AB1, CANX, CKM, HCAR2, FBP2, SKAP2, PHLDA1, CDKN1C, IRF7, IDI1, IFI44, GYS2, FSCN1,
GZMA, HSD3B1, HGF, TAGLN, TK1, MGMT, CHEK1, CGB3, KIF23, CASP12, FOSB, CFD, DBI, SNAI1, FGF7, PRKAR2B, ACAA1, SPSB1, ESR2, RGS4, ERRFI1, ACTG1, IFIT1, SLC1A3, H2BC21,
HAO2, ARPP21, PTGDS, EGR2, FBP1, DES, PDIA4, CFB, ASS1, NME1, KLK1, RBPMS, EMP1, MAP3K1, CXCL2, RAMP2, SLC25A10, STAT2, LGALS3, CDK6, XRCC1, IFNB1, SELENBP1, CD2AP, TH,
CCL20, COL2A1, BDH1, TRAF6, SORL1, BGN, AKT2, EIF4E, PDGFB, TPM3, CYP4A22, NOCT, GFRA1, IRF9, DESI1, GFAP, FGF1, SLC20A1, RGS2, PLA2G4A, SAA3P, SLC4A4, TMSB4X, SMC4, FOXA1,
DKK1, GSTA4, PRKCE, MAOB, STMN1, IL17A, GSTT2, IFITM1, ANGPT2, ZBTB16, CALM1, APAF1, CDC20, PLSCR1, PPL, ANKRD1, TNFAIP2, MDK, PTGS1, PHGDH, HP, IFI35, ANXA2, PEMT, MT2A,
KRT18, APEX1, ADM, ADRB1, MAP1B, APOC1, MMP12, CAPG, PLK4, GUSB, CSF1, VDAC1, PDK1, PSAT1, MAP2K6, PRKAA1, SYNPO, ZFPM1, VASN, SEC63, PRSS8, TOB1, DCN, CYP51A1, TERT,
PDZK1, IRAK1, TLR2, PTGES, LPCAT3, IRX3, PRDX1, MYH7, SFRP2, CALB1, PRIM1, SMAD1, SNAI2, POLA1, GSTA3, PC, CYP27B1, TBX21, HNF1A, SERPING1, CYP7B1, DHCR24, SLC11A2, ITGAM, CXCL5,
PTCH1, RSAD2, HSF1, CD81, UGT1A3, MGST1, LCK, C1QA, DIABLO, HSD17B7, STAT6, COL5A1, ADH1A, TEK, SLC25A4, ENPP2, ITGA2, PAH, NOL3, BTG1, GAD1, GSN, LYZ, H1-2, RELN,
NUCLEOLIN, S1PR1, GDF15, CDC6, HSPA4, PPP1R12A, COL6A1, PAK3, CNR1, CRYAB, XRCC5, LYN, CEBPG, SORD, BCAT1, RBL1, ARG2, FGA, UBE2C, SLC10A1, MMP10, GHRL, HLA-A, LMNA, MDH1,
BIK, ABLIM1, MYL2, SLC12A3, SLC40A1, REL, CYP3A7, DECR1, NOTCH1, MAP1LC3B, A2M, KRAS, CBR1, CD151, PLA2G4C, ALDH1A2, SDC2, ACAT1, ALCAM, AURKB, TSC22D1, CYB5A, VCL, DNAJC3, GCH1,
MMP14, CD52, GLB1, LIMA1, PTPRG, SAA2, ELOVL3, AQP1, SYP, RGS16, RORA, PTX3, SLC2A5, TGIF1, MAP4, SIAH2, EI24, HACL1, ITGA5, PLA2G7, SLC31A1, ZWINT, CLDN4, PROM1, RPSA,
CAPN1, MUCL1, PROS1, STAT5A, ALOX5AP, FOLR1, NRF1, TPM1, SULT1C2, PRDX3, SFPQ, CYP2A6, AKR1C3, MAD2L1, COL18A1, LTA, GATA4, SELL, PRDX2, HSPA1A, GSTA1, CD74, FCGR2B, SLC10A2, COL7A1,
HNRNPDL, SDS, GDF10, DDX17, ARHGAP45, PRNP, FKBP8, UBC, MYB, PPIB, COL6A2, STEAP4, LRG1, E2F3, CLDN7, CYP2F1, TNNC1, CD86, ST3GAL1, HSPB8, EFNA1, CES2, GABRB2, STIP1, RELB,
HLA-DRA, MKNK2, GZMB, TFAM, TIPARP, CDCA7, OTC, IL6R, ETFB, NAB2, SULT1E1, BNIP3L, HERPUD1, PCK2, ARC, SLC24A3, MAFF, SHB, KLF5, RXRG, SORBS1, ERO1A, RFC5, SERINC3, PIK3R3,
KAT2B, COL4A2, MBL2, SUCLG1, GLDC, CHI3L1, FZD2, PKM, KCNJ8, CD55, HAL, MCFD2, ITGB1, FOSL2, HSPA2, CCL4, GPAT3, SPON1, EIF4G1, BSG, RETSAT, GPX2, PTK2, GYPC, H2AZ1,
VTN, PAK1, ARNT, NR1D1, THBD, VBP1, SPRR2D, PDK2, LOXL2, SPON2, MXD4, RBP1, GJB1, IDH1, JAG1, DNMT3A, GDPD5, SLC25A19, CYB561, CREB3L3, GSTT1, PSMB2, MB, PTPN6, AHSG,
SLC27A1, TDO2, BUB1, CAMK2A, PMP22, PDCD4, MYD88, LTF, MT-CO1, KIF15, RYR2, RPS6KA1, ASPH, PSMC2, CSRP2, IFIT2, SMC2, NKX2-1, PLLP, LARP6, FABP6, DEPTOR, RPN1, IER3, ALDH3A1,
RRM2, GLO1, SLC5A1, ITGB3, ATP5F1B, CDKN2A, FABP5, PIK3CA, LAMB3, LGALS3BP, TPI1, CFTR, PDXK, ORM2, GTSE1, LAMP2, PHB1, DDC, NELL2, TNFRSF10A, PRKAA2, PLK1, FBLN1, PSENEN, EEF1G,
LMCD1, LUM, SRM, HSPA1B, BRCA1, ATP1A1, BAK1, SDF2L1, NOX1, SHH, MYH10, ELOVL5, CD24, WNT5B, PBX2, DAO, PLK2, CYP24A1, KRT5, CRABP2, S100A4, S100A6, FOXA2, MRAP, CD80,
NEFH, HSD3B2, BCL6B, DLG4, SUCLA2, OSMR, PTPRC, NDC80, CCR2, EBP, ORM1, ALDH1B1, MAPKAPK2, GEM, PSAP, TMSB10, TNFSF9, SFTPB, TSC22D3, POSTN, PLIN2, INSIG2, ADD3, FGR, CHCHD10,
MAP3K4, COL15A1, FCGRT, UQCRFS1, CES1, TFF1, TFPI2, DUSP10, MVP, IL3, PLAUR, ERBB2, COL14A1, UOX, CDCA7L, NHERF1, KRT17, ZFP36L1, UGT1A8, PPP2CA, IFRD1, DNAJB9, MAPT, BCL3, NEDD4L,
NR2F2, HPGD, NFATC4, MIR34A, KDM5B, SLC9A3, HMOX2, SMAD4, TNFRSF9, DIO2, ATM, GOT1, GPX4, LRP1, RPL6, PLOD2, DDAH1, RASD1, SCP2, TRIM63, PITPNC1, SLC25A33, PXMP2, ARHGEF2, PRPS1,
RASSF4, NDUFA3, H2BC5, HIBCH, TOR3A, TFF2, ABAT, SC5D, PF4, KCNMA1, KLHL24, ATF5, TUBB6, DNAJB1, ITGA2B, DNAJC12, DEK, CTNND1, ASGR1, SLC2A3, UBD, FABP7, SHC1, FHL2, EGLN3,
TRH, LEF1, TMEM64, DGKH, ACAN, CD3D, GPLD1, SIRT2, PLAC8, POLD4, KRT23, CRYM, MYOF, HSPA4L, CISH, VNN1, CDO1, ETS2, HADHA, COX6A1, CD82, PSMA7, ASCL1, KIF1A, CENPU,
MYL1, S100A1, KITLG, NGEF, FEN1, C1QB, SLC1A5, DHFR, FKBP1B, KCTD12, HOPX, FZD5, AGPAT3, ADORA1, PPP3CA, MTHFD2, MGST3, ETS1, RACGAP1, LOX, IL13, PER1, GLS, NRIP1, NREP,
SLC29A1, SSR3, ACTR3, ACOT7, PLA2G12A, PDGFA, MIF, FOXM1, ATRX, PRL, KRT15, JUND, APOM, CSE1L, DDT, RIDA, PPM1B, CHAT, MYCN, GATM, EIF5, MVD, SESN1, NID2, CSF2RB,
BCR, UBE2B, NPR1, CCR3, EFHD1, GRINA, SNX10, H4C16, SDCBP, RHOQ, BLNK, CYC1, KLRK1, CTSF, AQP9, CBR3, TCF4, TRPV1, EVI2A, XRCC6, INMT, PPAT, BBOX1, HCK, GAB1,
MMD, LRRFIP1, MMUT, OLFM1, SEMA3C, NFATC3, TNNT2, TUBB, SDC4, TNFAIP3, GAL, ABCC6, HSD17B11, ATP5PO, PRIM2, EMP2, PNPT1, BCL6, S100A10, SMAD7, SLC19A1, PENK, CA2, SERPINB9, RIPK2,
CA12, ETFA, SFXN1, PSMC6, CD4, DNM1L, SOAT1, CD83, RHOU, CENPF, RAD50, LGALS8, BMP1, SYK, GLI1, TOP1, HK2, LRAT, SRPX2, RAB38, ITGA3, NUP107, NET1, ARPC1B, ABCC8,
CADM1, TUBA1A, HSD17B2, VEGFC, PDIA6, CCK, PDHB, HAMP, SLC15A1, UQCRC1, ERBB3, VEGFD, CBS, ALDOC, PCSK6, RPL23, ABL1, SKP2, NRAP, FAM110C, GOLIM4, RBMS3, SMPD1, DCT, IFI30,
NPY1R, PSMC3, SLC25A1, GM2A, BCL2A1, BHMT, EZR, HAVCR1, AKR1A1, AGXT, PDHA1, IL10RA, FBN2, DBN1, GPC1, DMBT1, LIPG, MIR146A, BEX4, CRH, PTPRM, SERTAD4, GNB4, SESN2, MIR106A,
FLRT1, LAMB1, C4B, GRB14, H19, ARL6IP5, NIBAN1, SRGN, GSTO1, P4HB, FGFR3, NUSAP1, GAPDH, CSF3, SRXN1, ANXA1, MCM4, S100B, PLN, BOK, WFDC2, RAD51C, SHMT1, LXN, CELF2,
CEBPZ, EMCN, SAR1B, KDM5A, SPRR1B, CENPS, RIPOR2, PRMT7, YPEL3, SCNN1A, MT3, COX5A, SLCO1B3, HPSE, SIRPA, PRKACB, LOXL1, PTPRD, FAH, SLC5A5, DNAJB4, BRCA2, FST, CXCL9, MCM5,
SERPINB5, PHYH, CKMT2, ERCC5, HDAC2, AXIN2, IVL, PARM1, NME6, PLIN5, ATP6V1A, PIGA, SP110, RRP1B, STRIP2, QKI, CCDC88A, KRT19, DNAJA1, BUB1B, PIM1, SOX2, ACOX2, OXTR, LAMA3,
FADD, TNFAIP6, DCX, FGG, KIF20A, MPC2, SOX13, MIR200B, MEOX1, POLD2, SH3YL1, RCBTB2, DYNLL1, CIDEC, JUP, DNAJB6, ESPL1, E2F2, NSDHL, CDKN3, AREG, SOX17, CCN5, AK2, CDC25B,
ESRRA, PA2G4, KCNH2, AMHR2, COPB2, ECHDC1, CXCL6, CAPN6, CYP11B2, GRB10, TST, NTRK1, SFR1, SRD5A2, NPR3, DLD, COQ8A, TSHB, UGT1A10, PDE4B, AGXT2, TNK2, IRF4, CD5L, NRXN3,
FBLIM1, HNF1B, GOLM1, ULK1, HES1, CREM, ADORA2A, SLC1A2, PSMB3, DCLK1, TFF3, FAT1, SPAG5, NINJ1, IER2, PAICS, CLDN3, EEIG1, MSR1, RNASE1, PEX19, SMAD9, TOMM70, FBXO5, SLC30A2,
ALDH7A1, PSMB8, WARS1, SBK1, ATF2, MFAP2, WIPI1, MYH14, OCLN, FLT3LG, MCAM, DFFA, PSMA4, GUCA2A, MX1, NUCB2, CSK, LSS, C5AR1, GHRH, CD37, HLA-DQB1, PMAIP1, CHSY1, PATJ,
NEBL, CHTF18, TNFSF14, HOMER2, COBL, STX1A, CYP26B1, CDT1, IL4R, CIDEA, ADH4, PPARGC1B, GNAI2, SAA1, TGM1, TALDO1, TUBB2A, NPC1L1, KCNAB1, DLST, GGT1, IGSF1, SAMHD1, KIF14, CNDP2,
TMOD1, DSG2, PTPN11, SCD5, PLK3, SLC6A6, EEF2, IL7R, CDH2, PAPSS2
